Organism: Homo sapiens
Source: Enrichr library Rummagene signatures
Set type: gene sets mined from supplementary tables of open-access papers
Resource: https://rummagene.com/

Labelled up (1767):
AARS1, AARSD1, ABCC3, ABHD12, ACAP1, ACD, ACOX3, ACP1, ACTL10, ACTL6A, ACTN1, ACTR3, ADA, ADAMTSL4, ADCK2, ADCY7, ADGRL4, ADM, ADORA1, ADORA2A, ADORA3, ADPRS, ADSL, ADSS2, AEN,
AGAP3, AGFG1, AGMO, AHDC1, AHNAK, AIRE, AKIRIN2, AKR1B1, AKR1B10, AKR1B15, AKR1C1, AKR1C2, AKR1C3, AKR1C4, AKT1S1, ALK, ALKBH2, ALKBH3, ALOX5AP, ALPK2, AMY1A, AMY1B, AMY1C, AMY2A, AMY2B,
AMZ2, ANGPT2, ANGPTL4, ANKHD1, ANKHD1-EIF4EBP3, ANKRD16, ANKRD2, ANKRD33, ANKRD37, ANKRD39, ANO1, ANO6, ANP32B, ANXA1, ANXA2, ANXA2P2, ANXA4, ANXA5, AP2S1, AP3S1, AP5Z1, APOBEC3B, APOBEC3D, APOBEC3F, APOBEC3G,
APOBEC3H, APOBR, APOC1, APRT, ARFRP1, ARHGAP42, ARL1, ARL2BP, ARL4A, ARL4C, ARL6IP1, ARL6IP5, ARMH1, ARPC1A, ARPC1B, ARPC2, ARPC3, ARPC5, ARPC5L, ASCC3, ASGR1, ASIP, ASPH, ASPHD1, ATF4,
ATF5, ATG12, ATG5, ATIC, ATN1, ATOSB, ATP10A, ATP13A3, ATP1B3, ATP2A2, ATP2C1, ATP5MF, ATP5PF, ATXN10, AXIN1, B4GALNT4, B9D2, BACE2, BAG2, BAIAP2, BAK1, BASP1, BAX, BCCIP, BCKDK,
BCL2A1, BCL3, BCL6B, BCL9L, BEST1, BFAR, BHLHE40, BICD1, BICD2, BID, BIRC2, BLVRA, BLVRB, BMP2, BMP2K, BMS1, BNIP2, BOD1, BOD1L2, BOLA2, BOLA2B, BORA, BPNT2, BRI3BP, BRIX1,
BST2, BTBD19, BTF3, BTG3, BUB3, BUD23, BUD31, C1QA, C1QB, C1QL1, C1R, C1RL, C1S, C3AR1, CALCOCO2, CALHM6, CALU, CAMK1D, CAMKK2, CAMLG, CAPG, CAPN12, CAPN15, CARD10, CARD9,
CARHSP1, CASP1, CAST, CAV2, CAVIN1, CAVIN3, CBFB, CBLN3, CBR3, CBX3, CBX4, CCDC102A, CCDC127, CCDC34, CCDC59, CCDC74A, CCDC74B, CCDC85B, CCDC97, CCL18, CCL2, CCL20, CCL3, CCL3L1, CCL3L3,
CCL4, CCL4L1, CCL4L2, CCL5, CCN4, CCNA2, CCND1, CCND2, CCNF, CCNH, CCNJL, CCNL1, CCNYL1, CCNYL2, CCNYL3, CCR1, CCR2, CCR7, CCT2, CCT4, CD163, CD24, CD247, CD27, CD2AP,
CD300A, CD36, CD3D, CD3E, CD40, CD44, CD47, CD52, CD6, CD63, CD69, CD84, CD93, CD99, CDA, CDC123, CDC42EP4, CDCA4, CDH6, CDK2AP2, CDK4, CDK7, CDKN3, CDR2L, CDV3,
CEBPB, CEBPG, CELF1, CENPA, CENPN, CENPP, CENPW, CEP170, CEP290, CEP68, CEP70, CFAP119, CFAP184, CFAP20, CFAP298, CFB, CFH, CFHR1, CFHR2, CFHR3, CFHR4, CFLAR, CHAF1A, CHCHD6, CHCHD7,
CHML, CHMP5, CHST14, CHST15, CHST2, CHTF18, CIAPIN1, CIB1, CISD2, CITED4, CKLF, CKS1B, CKS2, CLEC7A, CLIC1, CLNS1A, CLPTM1L, CLPX, CLRN3, CMAS, CMC4, CNBP, CNIH4, CNOT1, CNOT11,
CNOT2, CNOT7, CNOT8, COASY, COL13A1, COL1A2, COL22A1, COL23A1, COL4A1, COL5A2, COL5A3, COPA, COPG1, COPS5, COPS6, COPZ1, COPZ2, COQ2, CORO1A, CORO1C, COX17, COXFA4L2, CP, CPLANE1, CPSF3,
CPSF6, CREBBP, CRELD2, CREM, CRKL, CRNKL1, CSF1, CSF3R, CSNK1A1, CSNK1D, CST7, CSTB, CTRL, CTSC, CTSL, CTSV, CTU2, CUTC, CUX2, CXCL1, CXCL10, CXCL16, CXCL2, CXCL3, CXCR6,
CYB561D1, CYB5B, CYBA, CYBRD1, CYP2J2, CYREN, DARS1, DCTN6, DCTPP1, DCUN1D3, DCUN1D5, DDB2, DDIT4, DDIT4L, DDOST, DDRGK1, DDX27, DDX39A, DDX41, DDX46, DDX47, DDX54, DDX55, DEF6, DEF8,
DEGS1, DEK, DENND2D, DENND5A, DENR, DEPP1, DERL1, DERL2, DERL3, DESI1, DGUOK, DHCR24, DHFR, DHFR2, DHX57, DIAPH2, DLGAP5, DLX4, DNAAF4, DNAAF5, DNAH9, DNAJA1, DNAJB11, DNAJB6, DNAJC1,
DNAJC13, DNAJC22, DNAJC25, DNAJC25-GNG10, DNAJC5, DNTTIP1, DOC2A, DOK1, DOK2, DOK3, DPCD, DPH5, DPM1, DPP9, DPYD, DRAM1, DSCAML1, DSTN, DTD1, DTWD1, DTYMK, DUS4L, DUSP1, DUSP12, DUSP14,
DUSP2, DUSP23, DUSP6, DXO, DYNLT2B, E2F2, E4F1, ECE2, ECHDC1, EDA, EED, EEF1E1, EFHD2, EFNA3, EFNB2, EGFR, EGLN3, EGR1, EHBP1, EHD2, EIF1AD, EIF1AX, EIF1AY, EIF2A, EIF2B3,
EIF3B, EIF3D, EIF3H, EIF3I, EIF3J, EIF4A1, EIF4A3, EIF4EBP1, ELL, ELL2, ELMO1, ELOC, EMC2, EMC4, EMC8, EMG1, EML2, EMP3, ENO2, ENPP3, ENY2, EPHA10, EPHB2, EPOP, EPSTI1,
ERAP1, ERCC1, ERCC3, ERGIC1, ERGIC3, ERI1, ERLEC1, ERP29, ERP44, ESPNL, ESRRG, ESYT2, ETF1, ETNK1, ETV5, EVA1C, EXOSC1, EXOSC2, EXOSC3, EXOSC4, EXOSC5, EXOSC9, F2R, F2RL1, FABP5,
FABP5P3, FADS1, FADS3, FAF1, FAIM, FAM110C, FAM111A, FAM114A1, FAM174A, FAM219A, FAM43B, FAM78B, FAM90A1, FAM90A10, FAM90A12, FAM90A13, FAM90A14, FAM90A15, FAM90A16, FAM90A17, FAM90A18, FAM90A19, FAM90A20, FAM90A22, FAM90A23,
FAM90A24, FAM90A26, FAM90A27P, FAM90A2P, FAM90A5, FAM90A7, FAM90A8, FAM90A9, FAM91A1, FANCD2, FARSB, FASN, FBL, FBLIM1, FBRS, FBXO27, FBXO4, FBXO41, FBXO6, FCER1G, FCGBP, FCGR2A, FCGR2B, FCGR2C, FCHO1,
FEM1C, FEN1, FERMT3, FGA, FGB, FGF13, FHL3, FIGNL1, FKBP11, FLCN, FLT1, FLT3LG, FN1, FOSL1, FOXD1, FOXK1, FOXL1, FPR1, FPR2, FPR3, FRA10AC1, FSTL3, FTSJ1, FUCA1, FUCA2,
FUNDC2, FUT4, FYN, FZD5, GABPB1, GAL3ST1, GAL3ST4, GALNT5, GAMT, GATC, GBP1, GBP2, GBP3, GBP5, GCLM, GDE1, GDF11, GDF15, GDI2, GFPT1, GGNBP2, GINS2, GIPC1, GIT2, GLA,
GLIPR1, GLRX, GLRX2, GLRX3, GLS, GMCL1, GMCL2, GMEB2, GMFG, GMNN, GMPPB, GMPS, GNA15, GNB1, GNB1L, GNG10, GNG11, GOLGB1, GON4L, GPBP1, GPC1, GPN1, GPN3, GPR153, GPR4,
GPRIN2, GPSM1, GRAMD1A, GRB2, GRIN2D, GRM8, GRPEL1, GSTCD, GSTO1, GTF2E2, GTF2F2, GTF2H2, GTF2H2C, GTF2H2C_2, GTSF1, GUCY1B1, GYG1, GYPC, GZMB, GZMH, H2AX, H2AZ1, H2AZ2, H2BC5, H3C13,
H3C14, H3C15, H6PD, HAMP, HAPLN3, HAS3, HAT1, HAUS5, HAUS8, HCAR2, HCAR3, HCFC1R1, HCK, HCST, HDAC3, HDGFL3, HEBP1, HERPUD1, HEXB, HGF, HIKESHI, HILPDA, HINT1, HK2, HLA-DOB,
HM13, HMGN3, HMOX1, HNRNPAB, HNRNPC, HNRNPCL1, HNRNPCL2, HNRNPCL4, HNRNPDL, HNRNPH3, HNRNPK, HNRNPL, HOMER2, HOXC11, HRAS, HRCT1, HS3ST1, HS3ST2, HSD17B4, HSH2D, HSPA12A, HSPA5, HSPA8, HSPB2, HTATIP2,
IDS, IER3, IER5, IFI27, IFI27L1, IFI27L2, IFI30, IFI44, IFNAR2, IFNGR1, IFRD1, IFT22, IFT52, IGLL1, IGLL5, IKBIP, IKBKE, IL10RB, IL19, IL1B, IL1RAP, IL4R, IL6, ILF2, ILF3,
ING2, INTS3, INTU, IRS2, IRX3, IRX5, ISG15, ISG20, ITCH, ITGA1, ITGA5, ITGAM, ITPA, ITSN1, JAZF1, JCHAIN, JMJD6, JPT1, JUN, KARS1, KATNB1, KBTBD2, KCMF1, KCNK3, KCNMA1,
KCNN2, KCTD11, KCTD14, KCTD9, KDELR2, KDELR3, KDM2B, KDSR, KIF1B, KIF21B, KIF22, KIF7, KIN, KLF6, KLHL2, KLHL36, KMT5A, KNSTRN, KPNA2, KRT19, KRT8, KYNU, LACTB2, LAIR1, LAIR2,
LAMA4, LAMP2, LAPTM4B, LAPTM5, LBP, LCP2, LDHA, LEPROT, LGALS1, LGALS9, LGALS9B, LGALS9C, LGI4, LGMN, LGR6, LIG3, LILRA1, LILRA2, LILRA3, LILRA4, LILRA6, LILRB1, LILRB2, LILRB5, LIMK1,
LIMK2, LIPT1, LLPH, LMAN2, LMNA, LMNB2, LMTK1, LMTK3, LPAR2, LPCAT1, LRFN4, LRG1, LRP8, LRR1, LRRC23, LRRC4B, LRRC59, LRRC8E, LRRFIP1, LRWD1, LSM14A, LSM2, LSM5, LSM7, LST1,
LTA4H, LTBR, LTO1, LUC7L, LXN, LY6E, LY96, LYAR, LYRM4, LZTS1, MAD2L1, MAGOH, MALSU1, MAMDC4, MANBA, MAP1A, MAP1LC3B, MAP1LC3B2, MAP3K20, MAP3K5, MAP4K4, MAP6D1, MAP7D1, MAPK1, MAPK13,
MAPK9, MAPKAPK5, MAPRE1, MARCKSL1, MASP1, MBD4, MCAM, MCFD2, MCL1, MCM2, MCUB, MDFIC, MDM2, ME2, MECR, MED10, MED26, MED8, MESD, MET, METAP1D, METTL22, METTL23, METTL26, METTL2A,
METTL2B, METTL9, MFSD11, MGA, MGLL, MGME1, MGST1, MIB2, MICALL1, MIDN, MIP, MIS18A, MLEC, MMADHC, MMD, MMP11, MMP19, MMP7, MMP9, MNDA, MNS1, MON1B, MORF4L2, MORN4, MPIG6B,
MPZL2, MRGBP, MRPL11, MRPL15, MRPL18, MRPL22, MRPL3, MRPL36, MRPL42, MRPL47, MRPL51, MRPL58, MRPS17, MRPS23, MRPS7, MRTO4, MS4A4A, MS4A4E, MS4A6A, MS4A6E, MS4A7, MSANTD3, MSH6, MSR1, MSX1,
MT1X, MT2A, MTDH, MTF2, MTFR1, MTRR, MUTYH, MVK, MXD3, MXRA7, MYADM, MYBBP1A, MYCBP2, MYDGF, MYLK, MYOF, NAA20, NAA38, NAA50, NAB1, NACA, NACC2, NAE1, NAMPT, NANS,
NAP1L1, NAT14, NCAM1, NCAPD2, NCAPH2, NCF4, NCOR1, NDRG4, NDUFAF2, NDUFAF3, NDUFAF8, NDUFS6, NEFL, NEK6, NELFE, NF2, NFATC1, NFIL3, NFKBID, NFKBIE, NHP2, NKG7, NLRP1, NME1-NME2, NME2,
NME2P1, NME4, NMT1, NNMT, NOB1, NOL3, NOP16, NOP56, NOP58, NOPCHAP1, NPDC1, NPEPL1, NPM1, NPM3, NQO1, NR1H2, NR2C2AP, NRARP, NRBF2, NRP2, NRROS, NSD2, NTAQ1, NUCB2, NUDCD2,
NUDT21, NUMBL, NUP160, NUPR1, NUSAP1, NUTF2, NXNL2, NXT1, OAS1, OAS2, OGFOD1, OIP5, ORAI1, ORAI3, ORMDL2, OS9, OSBPL7, OSER1, OSMR, OSTC, OSTF1, P3H1, P3H4, P4HA2, P4HB,
PA2G4, PABPC4, PABPC4L, PAK1IP1, PAK2, PALB2, PAM, PAM16, PAPSS2, PAQR4, PARD3, PARK7, PARL, PARP9, PAX2, PBDC1, PCBD2, PCDH1, PCDHB16, PCDHB2, PCIF1, PCMT1, PCSK6, PDCD5, PDCD6,
PDE10A, PDE4DIP, PDE7A, PDIA3, PDIA5, PDLIM1, PDLIM7, PELI1, PELO, PES1, PEX13, PFDN2, PFDN5, PFKP, PGAM5, PGAP4, PGF, PGGHG, PHAX, PHETA1, PHETA2, PHF14, PHF19, PHF20, PHLDA1,
PHLDA2, PHLDA3, PHPT1, PIERCE1, PIGU, PIGX, PIN4, PITPNA, PKM, PLAC8L1, PLAUR, PLCD3, PLEK2, PLIN2, PLIN3, PLK3, PLK4, PLP2, PLPP5, PLSCR1, PLXDC1, PLXNA3, PLXND1, PMAIP1, PML,
PMP22, PMS2, POLB, POLD1, POLG, POLR1F, POLR2D, POLR2H, POLR3C, POLR3K, POMP, PON2, POP4, POP7, POPDC3, POU2F2, POU5F1, POU5F1B, PPA1, PPAN, PPAN-P2RY11, PPAT, PPIB, PPIC, PPIL1,
PPM1G, PPP1CC, PPP1R14B, PPP1R35, PPP1R3B, PPP1R3C, PPP2CA, PPP4C, PPTC7, PRC1, PRDM4, PRDX1, PRDX4, PRDX6, PRELID1, PRELID3B, PRKCI, PRKCSH, PRMT1, PROCR, PRPF3, PRPSAP1, PRR19, PRRC1, PRRT1,
PRSS16, PRSS53, PSD4, PSMA1, PSMA4, PSMA5, PSMA7, PSMB1, PSMB10, PSMB7, PSMB8, PSMB9, PSMD10, PSMD14, PSMD4, PSMD7, PSME3IP1, PSMG3, PTGER2, PTGES3L-AARSD1, PTP4A2, PTP4A3, PTPN22, PTPRF, PTPRU,
PTRH2, PTTG1, PTTG2, PTTG3P, PURB, PUSL1, PWP1, PYCARD, PYCR1, PYCR3, PYHIN1, QRFPR, RAB10, RAB11A, RAB1A, RAB21, RAB24, RAB26, RAB2A, RAB31, RAB32, RAB3D, RAB42, RAB43, RAB4A,
RAB5IF, RAB6B, RAB9B, RABEPK, RABGGTB, RABL6, RAC1, RAC2, RAD51C, RAD54B, RAI1, RALA, RAMAC, RAMACL, RAN, RANBP1, RANBP2, RARRES1, RARRES2, RARS1, RASAL3, RASEF, RBBP7, RBCK1, RBFOX2,
RBIS, RBL1, RBM15, RBM24, RBMX, RBPMS, RCC2, REEP5, RELB, RELL1, RETN, RFC2, RGS1, RGS12, RGS14, RGS3, RHBDF1, RHOG, RIOK2, RIPK2, RIT1, RLF, RMC1, RMI2, RNASE2,
RNASE3, RNASE6, RNASEH2A, RNASET2, RND3, RNF114, RNF115, RNF141, RNF149, RNF44, RNFT1, RNFT2, RO60, ROM1, RPA2, RPF2, RPL13, RPL23A, RPL28, RPL32, RPL35A, RPL36, RPL36A, RPL38, RPL39L,
RPL6, RPL7L1, RPLP0, RPLP0P6, RPN1, RPN2, RPS14, RPS15, RPS24, RPS4X, RPS6KA1, RPS6KA3, RPS7, RRAD, RRAGA, RRAGC, RRP36, RRS1, RSL1D1, RTF2, RTN4, RUNX2, S100A11, S100A16, S100A3,
S100A4, S100A8, S100A9, S1PR4, SAC3D1, SACK1H, SACS, SAE1, SAMD8, SAMHD1, SAMSN1, SANBR, SAP30, SAP30L, SARAF, SARNP, SAT1, SBDS, SBSPON, SCAF11, SCARA3, SCARB1, SCARB2, SCNM1, SCO2,
SDC3, SDCBP, SDF2L1, SDHA, SDHAF4, SDS, SEC11C, SEC22A, SEC24A, SEC61A2, SEC61G, SELENOF, SELENOS, SELPLG, SEMA4C, SEMA5B, SENP5, SERINC3, SERP1, SERPINA1, SERPINA3, SERPINB1, SERPINH1, SERTAD2, SEZ6L2,
SF3B3, SFN, SFPQ, SFSWAP, SFT2D1, SFT2D2, SFXN1, SFXN3, SGCE, SGPP2, SGSM1, SH2B2, SH2B3, SH3BGRL3, SH3GL1, SH3GLB1, SH3PXD2B, SHISA9, SHMT2, SIGLEC1, SIGLEC14, SIGLEC24P, SIGLEC5, SIGLECL1, SIKE1,
SIN3B, SIRPA, SKIC3, SKP2, SLA2, SLBP, SLC15A3, SLC15A4, SLC17A3, SLC19A1, SLC1A3, SLC22A10, SLC22A25, SLC22A9, SLC24A4, SLC25A16, SLC25A19, SLC27A3, SLC2A14, SLC2A3, SLC30A5, SLC33A1, SLC35A2, SLC35B1, SLC35B2,
SLC35E1, SLC38A10, SLC41A2, SLC52A1, SLC52A2, SLCO3A1, SLCO4A1, SLITRK4, SLPI, SMAGP, SMARCD2, SMCO4, SMG8, SMIM15, SMIM3, SMN1, SMN2, SMNDC1, SMYD2, SNAI1, SNAI3, SNAPC1, SNCG, SNF8, SNORC,
SNRPA, SNRPA1, SNRPB, SNRPD2, SNRPD3, SNRPF, SNX10, SNX24, SNX7, SNX8, SOAT1, SOCS1, SOCS3, SOD2, SOWAHD, SOX17, SOX6, SP110, SP140, SP140L, SPAG4, SPATS1, SPATS2, SPATS2L, SPCS3,
SPDL1, SPECC1, SPG7, SPINT2, SPOCD1, SPSB1, SQLE, SQOR, SRD5A1, SRD5A3, SRGAP2, SRGN, SRI, SRM, SRP19, SRP72, SRRM1, SRSF1, SRSF10, SRSF11, SRSF7, SRSF9, SRXN1, SSBP1, SSH1,
SSR3, ST8SIA2, ST8SIA4, STAC3, STAMBPL1, STAT1, STAT5A, STBD1, STK32C, STMN3, STOML1, STRAP, STX4, SULT1A1, SULT1A2, SULT1A3, SULT1A4, SUMF2, SUMO2, SUPT4H1, SURF4, SUV39H1, SYNCRIP, SYNGR1, SYNGR2,
SYNPO, SYS1, SYT13, SYVN1, TACC2, TAF1D, TAF5L, TAF7, TAF9, TALDO1, TAOK3, TAP2, TAPBP, TATDN1, TBC1D2, TBC1D8, TBCA, TBK1, TBXAS1, TCEA3, TCF25, TCF3, TCIM, TCP1, TCTN1,
TEDC2, TENT5A, TERF1, TESC, TF, TFPI, TFPT, TGFB1, TGFBI, TGM2, THBD, THBS3, THEMIS2, THG1L, THOC6, TICAM1, TIGD5, TIMM17A, TIMM23, TIMM23B, TIMMDC1, TIMP1, TIMP2, TIPE2, TIPIN,
TK1, TKT, TLCD2, TLE3, TLNRD1, TM2D2, TM4SF1, TM9SF3, TM9SF4, TMA16, TMED3, TMED7, TMED7-TICAM2, TMED9, TMEM106B, TMEM121, TMEM123, TMEM132A, TMEM14B, TMEM14C, TMEM14DP, TMEM14EP, TMEM158, TMEM165, TMEM167B,
TMEM185A, TMEM217, TMEM217B, TMEM234, TMEM243, TMEM263, TMEM39A, TMEM41B, TMEM45A, TMEM50A, TMEM50B, TMEM54, TMEM68, TMEM87A, TMEM91, TMEM92, TMSB10, TMX4, TNFRSF10A, TNFRSF10B, TNFRSF10C, TNFRSF10D, TNFRSF12A, TNFRSF4, TNFSF13B,
TOP1, TOR4A, TP53RK, TPD52L1, TPD52L2, TPI1, TPM1, TPM2, TPM3, TPSAB1, TPSB2, TRA2B, TRABD, TRAF2, TRAM1, TRIAP1, TRIB3, TRIM36, TRIM46, TRIM65, TRNP1, TRPM2, TRPV2, TSC22D1, TSC22D3,
TSEN54, TSFM, TSGA13, TSKU, TSPAN10, TSPAN31, TSR3, TTC9C, TTI1, TTLL12, TUBA1A, TUBA1B, TUBA1C, TUBA4A, TUBB, TUBB3, TUBB6, TULP3, TUSC3, TWF2, TXNDC12, TXNDC15, TYMS, TYROBP, U2AF1,
UBA2, UBA6, UBALD2, UBAP2L, UBC, UBE2A, UBE2B, UBE2C, UBE2D2, UBE2D3, UBE2F, UBE2J1, UBE2K, UBE2L3, UBE2L5, UBE2L6, UBE2S, UBE2T, UBE2V2, UCHL1, UFC1, UFSP1, UGCG, UGT1A6, UIMC1,
UNC93B1, UQCC4, UQCR10, USB1, USP10, USP18, USP41P, USP47, USP48, USP7, UTP6, VAMP5, VCF1, VCP, VDAC3, VEGFC, VIRMA, VKORC1, VKORC1L1, VMA21, VMP1, VOPP1, VPS25, VPS29, VPS9D1,
VSIG4, WDR26, WDR3, WDR36, WDR4, WDR41, WDR43, WDR54, WDR74, WDR81, WIPI1, WTAP, XBP1, XIRP2, XPOT, XRCC6, XTBD1, XYLT2, YARS2, YBX3, YDJC, YIPF6, YKT6, YRDC, YTHDF1,
YTHDF2, YWHAB, YWHAG, YWHAH, YWHAQ, YY1AP1, ZBP1, ZBTB2, ZBTB24, ZBTB38, ZC3H12A, ZC3HAV1, ZC3HC1, ZCRB1, ZDHHC2, ZDHHC8, ZFAND2A, ZFYVE27, ZMYND10, ZMYND19, ZNF267, ZNF335, ZNF395, ZNF469, ZNF598,
ZNF622, ZNF628, ZNF646, ZNF7, ZNF703, ZNF706, ZNF764, ZNF787, ZNF878, ZNG1A, ZNG1B, ZNG1C, ZNG1E, ZNG1F, ZPR1, ZRSR2, ZRSR2P1

Gene set: PMC3412851-pone.0042377.s012.xls-120T Vs 120N up-Unnamed 11
Study: PMC3412851
